Organism: Homo sapiens
Source: miEAA, GO Annotations indirect mature

microRNAs (83):
- hsa-miR-223-3p
- hsa-miR-106a-5p
- hsa-miR-6872-3p
- hsa-miR-6878-5p
- hsa-miR-200a-3p
- hsa-miR-337-3p
- hsa-miR-17-5p
- hsa-miR-1234-3p
- hsa-miR-922
- hsa-miR-4684-5p
- hsa-miR-7158-5p
- hsa-miR-410-5p
- hsa-miR-130b-3p
- hsa-miR-6789-3p
- hsa-miR-1178-3p
- hsa-miR-371b-3p
- hsa-miR-21-3p
- hsa-miR-93-5p
- hsa-miR-519d-3p
- hsa-miR-4685-5p
- hsa-miR-4720-3p
- hsa-miR-6837-5p
- hsa-miR-20a-5p
- hsa-miR-4270
- hsa-miR-6809-3p
- hsa-miR-23a-3p
- hsa-miR-6754-5p
- hsa-miR-500b-3p
- hsa-miR-877-3p
- hsa-miR-4804-3p
- hsa-miR-4441
- hsa-miR-5681a
- hsa-miR-125b-5p
- hsa-miR-148a-3p
- hsa-miR-21-5p
- hsa-miR-618
- hsa-miR-6833-3p
- hsa-miR-125a-5p
- hsa-miR-29b-3p
- hsa-miR-155-5p
- hsa-miR-4778-3p
- hsa-miR-27a-3p
- hsa-miR-365b-5p
- hsa-miR-519a-3p
- hsa-miR-6875-3p
- hsa-miR-20b-5p
- hsa-miR-124-3p
- hsa-miR-375-3p
- hsa-miR-92a-3p
- hsa-miR-4768-5p
- hsa-miR-138-2-3p
- hsa-miR-8052
- hsa-miR-7110-3p
- hsa-miR-1288-5p
- hsa-miR-26a-5p
- hsa-miR-106b-5p
- hsa-miR-340-5p
- hsa-miR-6871-3p
- hsa-miR-6845-3p
- hsa-miR-29b-1-5p
- hsa-miR-124-5p
- hsa-miR-544a
- hsa-miR-181a-5p
- hsa-miR-27b-3p
- hsa-let-7e-5p
- hsa-miR-548n
- hsa-miR-7151-3p
- hsa-miR-484
- hsa-miR-874-3p
- hsa-miR-5581-3p
- hsa-miR-520c-3p
- hsa-miR-365a-5p
- hsa-miR-6760-5p
- hsa-let-7a-5p
- hsa-miR-6762-3p
- hsa-miR-4438
- hsa-miR-3199
- hsa-miR-6807-5p
- hsa-miR-323a-3p
- hsa-let-7c-5p
- hsa-miR-4516
- hsa-miR-1181
- hsa-miR-7113-5p

microRNA set: T-helper 17 type immune response (GO:0072538)
